Organism: Homo sapiens
Source: Harmonizome dataset PFOCR Pathway Figure Associations 2024
Set type: pathway
Association: protein-pathway associations extracted from figures in published literature
Measurement: association by literature curation

Genes (8):
- AKT1 (AKT serine/threonine kinase 1)
- CDK1 (cyclin dependent kinase 1)
- CDK2 (cyclin dependent kinase 2)
- CDK4 (cyclin dependent kinase 4)
- CDK6 (cyclin dependent kinase 6)
- FOXO1 (forkhead box O1)
- GIP (gastric inhibitory polypeptide)
- PDK1 (pyruvate dehydrogenase kinase 1)

Gene list: PMC3180440__F2
Regulation of the early myogenic transcriptional program by the kinome (Pathway Figure Optical Character Recognition, )
Study: PMC3180440
Link: https://pfocr.wikipathways.org/figures/PMC3180440__F2.html
